GO term: sieve cell differentiation
Species: Arabidopsis thaliana
Database: Gene Ontology annotations
Description: The process in which a relatively unspecialized cell acquires specialized features of a sieve cell. A sieve cell is a type of sieve element that has relatively undifferentiated sieve areas (with narrow pores). The sieve areas are rather uniform in structure on all walls; that is, there are no sieve plates. Typical of gymnosperms and lower vascular plants. The sieve element is the cell in the phloem tissue concerned with mainly longitudinal conduction of food materials.
Identifier: GO:0048756
Parent terms: is a sieve element differentiation; part of phloem development
Aspect: biological process
Evidence codes: IMP mutant phenotype

Genes annotated directly (2):
- AT2G44830 (Protein kinase superfamily protein): acts upstream of or within, IMP PMID:29875411
- BRX (DZC (Disease resistance/zinc finger/chromosome condensation-like region) domain containing protein): acts upstream of or within, IMP PMID:29875411
